LHX6 (Homo sapiens): relations recorded in MSigDB transcription factor motif sets

LHX6 has its expression controlled by BPTF; CDX2; CEBPA; CEBPD; CEBPG; CUX1; GATA1; GATA2; GATA4; GATA6; GCM1; GTF2A1; GTF2A2; GTF3A; IRF7; KAT2B; LEF1; LMO2; MAZ; MEIS1; MIF; MSX1; MTF1; MYB; NFIL3.
LHX6 has its expression controlled by NKX2-1; NR3C1; POU1F1; POU2F1; POU3F2; SMAD1; SMAD3; SOX9; STAT5A; TFAP2A; TFAP2C; VSX1; ZEB1; ZIC3.